Organism: Mus musculus
Source: miEAA, GO Annotations mature

microRNAs (5):
mmu-miR-199b-3p mmu-miR-143-3p mmu-miR-199a-3p mmu-miR-21a-5p mmu-miR-214-3p

microRNA set: positive regulation of protein kinase B signaling (GO:0051897)
